# CAL148

Organism: Homo sapiens
Source: Harmonizome dataset CCLE Cell Line Gene Mutation Profiles
Set type: cell line
Association: gene-cell line associations by mutation of gene in cell line
Measurement: gene mutation by hybrid capture sequencing

disease: adenocarcinoma, breast (Cell Line Ontology, CLO_0002181)

Genes (117):
- AIFM1 (apoptosis inducing factor mitochondria associated 1)
- BCR (BCR activator of RhoGEF and GTPase)
- PDGFRA (platelet derived growth factor receptor alpha)
- ADGRG4 (adhesion G protein-coupled receptor G4)
- SMARCA4 (SWI/SNF related BAF chromatin remodeling complex subunit ATPase 4)
- MAP2K1 (mitogen-activated protein kinase kinase 1)
- PIK3R4 (phosphoinositide-3-kinase regulatory subunit 4)
- STAT5A (signal transducer and activator of transcription 5A)
- LEMD1 (LEM domain containing 1)
- NOVA1 (NOVA alternative splicing regulator 1)
- TEC (tec protein tyrosine kinase)
- BMI1 (BMI1 proto-oncogene, polycomb ring finger)
- NCOA3 (nuclear receptor coactivator 3)
- RNF130 (ring finger protein 130)
- LRP1 (LDL receptor related protein 1)
- ROR2 (ROR family WNT receptor 2)
- TRPM8 (transient receptor potential cation channel subfamily M member 8)
- NFIA (nuclear factor I A)
- AFDN (afadin, adherens junction formation factor)
- PRKAR1A (protein kinase cAMP-dependent type I regulatory subunit alpha)
- AFF4 (ALF transcription elongation factor 4)
- ADAM17 (ADAM metallopeptidase domain 17)
- PTEN (phosphatase and tensin homolog)
- RAD50 (RAD50 double strand break repair protein)
- INSRR (insulin receptor related receptor)
- PRKD3 (protein kinase D3)
- AAK1 (AP2 associated kinase 1)
- RHOA (ras homolog family member A)
- TP53 (tumor protein p53)
- RBM15 (RNA binding motif protein 15)
- TRPS1 (transcriptional repressor GATA binding 1)
- CXCL12 (C-X-C motif chemokine ligand 12)
- PDE4DIP (phosphodiesterase 4D interacting protein)
- KLK7 (kallikrein related peptidase 7)
- NUAK2 (NUAK family kinase 2)
- EHBP1 (EH domain binding protein 1)
- CDK11B (cyclin dependent kinase 11B)
- MGA (MAX dimerization protein MGA)
- FBXO43 (F-box protein 43)
- ASPH (aspartate beta-hydroxylase)
- AKAP12 (A-kinase anchoring protein 12)
- PLEKHA5 (pleckstrin homology domain containing A5)
- MAP3K14 (mitogen-activated protein kinase kinase kinase 14)
- RRM2 (ribonucleotide reductase regulatory subunit M2)
- PRKDC (protein kinase, DNA-activated, catalytic subunit)
- MYT1 (myelin transcription factor 1)
- TTN (titin)
- LAMA1 (laminin subunit alpha 1)
- EPHA6 (EPH receptor A6)
- STK31 (serine/threonine kinase 31)
- BRD4 (bromodomain containing 4)
- TENM1 (teneurin transmembrane protein 1)
- MLLT3 (MLLT3 super elongation complex subunit)
- CDC5L (cell division cycle 5 like)
- CASP2 (caspase 2)
- VEGFC (vascular endothelial growth factor C)
- CEP43 (centrosomal protein 43)
- PIK3CA (phosphatidylinositol-4,5-bisphosphate 3-kinase catalytic subunit alpha)
- AMER1 (APC membrane recruitment protein 1)
- GUCY2C (guanylate cyclase 2C)
- BTK (Bruton tyrosine kinase)
- MECOM (MDS1 and EVI1 complex locus)
- TP53BP1 (tumor protein p53 binding protein 1)
- FASN (fatty acid synthase)
- CNTN6 (contactin 6)
- MOK (MOK protein kinase)
- RPS6KA3 (ribosomal protein S6 kinase A3)
- RAF1 (Raf-1 proto-oncogene, serine/threonine kinase)
- GNAQ (G protein subunit alpha q)
- ALPK2 (alpha kinase 2)
- DST (dystonin)
- ADAM28 (ADAM metallopeptidase domain 28)
- ADAMTS18 (ADAM metallopeptidase with thrombospondin type 1 motif 18)
- BIRC6 (baculoviral IAP repeat containing 6)
- USP6 (ubiquitin specific peptidase 6)
- SLC6A8 (solute carrier family 6 member 8)
- LRGUK (leucine rich repeats and guanylate kinase domain containing)
- RARB (retinoic acid receptor beta)
- ETV1 (ETS variant transcription factor 1)
- ROBO2 (roundabout guidance receptor 2)
- ZNF217 (zinc finger protein 217)
- HNRNPA2B1 (heterogeneous nuclear ribonucleoprotein A2/B1)
- PDK4 (pyruvate dehydrogenase kinase 4)
- EPHB1 (EPH receptor B1)
- PTGS2 (prostaglandin-endoperoxide synthase 2)
- NPR1 (natriuretic peptide receptor 1)
- SULF1 (sulfatase 1)
- FLI1 (Fli-1 proto-oncogene, ETS transcription factor)
- PIK3C2G (phosphatidylinositol-4-phosphate 3-kinase catalytic subunit type 2 gamma)
- RAPGEF2 (Rap guanine nucleotide exchange factor 2)
- RPS6KA5 (ribosomal protein S6 kinase A5)
- MITF (melanocyte inducing transcription factor)
- FMN2 (formin 2)
- CLTCL1 (clathrin heavy chain like 1)
- NEK2 (NIMA related kinase 2)
- TSHR (thyroid stimulating hormone receptor)
- TRIM24 (tripartite motif containing 24)
- PINK1 (PTEN induced kinase 1)
- PTPRC (protein tyrosine phosphatase receptor type C)
- TMEM123 (transmembrane protein 123)
- MAML3 (mastermind like transcriptional coactivator 3)
- NPM1 (nucleophosmin 1)
- ILK (integrin linked kinase)
- MAP3K1 (mitogen-activated protein kinase kinase kinase 1)
- CDH1 (cadherin 1)
- ZNF521 (zinc finger protein 521)
- EDN1 (endothelin 1)
- GRIA3 (glutamate ionotropic receptor AMPA type subunit 3)
- MAP3K21 (mitogen-activated protein kinase kinase kinase 21)
- NCAM1 (neural cell adhesion molecule 1)
- GTSE1 (G2 and S-phase expressed 1)
- TOP2A (DNA topoisomerase II alpha)
- ERBB4 (erb-b2 receptor tyrosine kinase 4)
- NR1H2 (nuclear receptor subfamily 1 group H member 2)
- KALRN (kalirin RhoGEF kinase)
- CSMD3 (CUB and Sushi multiple domains 3)
- FANCD2 (FA complementation group D2)
